Gene list: GOMF_LARGE_RIBOSOMAL_SUBUNIT_RRNA_BINDING
Species: Mus musculus
Database: MSigDB 2026.2.Mm, GO molecular function
Description: large ribosomal subunit rRNA binding
Exact source: GO:0070180

Members (15):
Bop1 Ddx55 Mrpl11 Mterf4 Mtg2 Nsun4 Pes1 Rpl12 Rpl17 Rpl19 Rpl23 Rpl23a Rpl37a Rplp0 Rpusd4
